Organism: Homo sapiens
Source: miEAA, NPInter precursor

microRNAs (4):
hsa-mir-196a-2, hsa-mir-6807, hsa-mir-29c, hsa-mir-448

microRNA set: AC009299.2
